Gene list: trisphosphate
Species: Homo sapiens
Database: Harmonizome dataset GeneRIF Biological Term Annotations
Set type: biological term
Association: gene-biological term associations from literature-supported statements describing functions of genes
Measurement: association by literature curation

Genes (8):
BCL2L1, INPP5D, JAK2, KRAS, PIK3CD, PKD1, PKD2, TRPV4
